Organism: Canis lupus familiaris
Source: Gene Ontology annotations
Aspect: biological process
Evidence codes: IBA biological aspect of ancestor; IEA electronic annotation

Genes annotated directly (1):
- LSG1 (large 60S subunit nuclear export GTPase 1): involved in, IBA; IEA

Genes annotated directly: involved in, IEA (4):
XPO1, LOC119867725, EIF6, RAN

Further genes annotated to more specific terms (13):
- NOP9 (NOP9 nucleolar protein)
- MDN1 (midasin AAA ATPase 1)
- BUD23 (BUD23 rRNA methyltransferase and ribosome maturation factor)
- LTV1 (LTV1 ribosome biogenesis factor)
- NPM1 (nucleophosmin 1)
- A0A8I3PA33
- SDAD1 (SDA1 domain containing 1)
- NUP160 (nucleoporin 160)
- A0A8I3PQH9
- A0A8I3MWH0
- NUP88 (nucleoporin 88)
- NMD3 (NMD3 ribosome export adaptor)
- A0A8I3NQX9

GO term: ribosomal subunit export from nucleus
The directed movement of a ribosomal subunit from the nucleus into the cytoplasm.
Identifier: GO:0000054
Synonyms: ribosomal subunit export from cell nucleus; ribosomal subunit export out of nucleus; ribosomal subunit transport from nucleus to cytoplasm; ribosomal subunit-nucleus export
Parent terms: is a ribosome localization; is a nuclear export; is a establishment of organelle localization; part of ribosome biogenesis
Child terms with annotated genes: ribosomal large subunit export from nucleus (13); ribosomal small subunit export from nucleus (11)
